YBX3 (Y-box binding protein 3)
Homo sapiens, ChEA3 tissue library, innate immunity

Content: genes co-expressed with the factor in samples of this tissue

Co-expressed genes (300):
ZNF598, SLCO4A1, REXO1, YRDC, MED15, BCL3, PPRC1, SBNO2, R3HDM4, ZNF513, ANKLE2, PIM3, NFKB2, MICALL1, FIZ1, RUNX1, CEBPB, EMD, PDSS1, ZNF787, NFKBIB, AGAP6, MSC, TNIP2, ATAD3B,
TNIP1, METTL1, CRLF1, TLNRD1, CDK16, ELL, EFHD2, CCNK, CHMP4B, WTAP, MAFK, IL4R, TNFRSF1B, ADGRE2, PUS1, DESI1, DOT1L, SPHK1, JUNB, FAM186B, AMPD3, EIF1B, PRCC, SLC43A3, PLAGL2,
SLC2A6, SLC25A33, SMS, ICAM1, GSK3A, EHD1, TRIP10, WIZ, ADORA2A, RELA, RP11-486B10.4, TJP2, MSANTD3, SH2B2, BCL7B, MLLT6, VAV1, LITAF, SMG9, CHERP, ARHGDIA, TJAP1, KLF9, CTDP1, MMP19,
BOP1, HGS, EPOP, TNFAIP2, PHRF1, CDK9, CD44, RILPL2, SOD2, MLLT1, SPATA2, PNRC1, MIDN, LAMB3, RELB, GRAMD1A, C2orf76, E2F4, TICAM1, BMP1, PIM1, PTPN1, GADD45B, TAF1C, SMIM3,
PPP2R2D, TMEM185B, FOSL2, ATXN7L2, TNIP3, NINJ1, B4GALT5, CCDC59, HSF1, ZFYVE28, FKRP, DTX2, ELL2, G0S2, GCKR, PPTC7, FOSL1, SMAD7, UBALD1, CAPN15, DNAJB6, ARL8A, FLVCR2, SGPP2, FPGS,
ZBTB17, MMP24OS, PVR, NCS1, PRR22, SIK3, GMEB2, CACTIN, PFKFB3, ZC3H12A, CLK2, MAMLD1, PTPN2, ADRM1, RTEL1-TNFRSF6B, IER3, EIF1, USP12, HLX, LACTB, DAZAP1, TTC4, WI2-1896O14.1, GGN, NDEL1,
RBM17, HS3ST3B1, NAMPT, FBRS, PSTPIP2, GATA5, RP11-274B21.3, ZNF335, TMEM214, SRC, ARL8B, OGFR, DUS1L, NFKBIA, TP53INP2, MAP2K7, OTUD5, ARFGAP3, RABGEF1, RP11-465B22.3, AC013461.1, LRP12, SCAF1, MAFG, PRR14,
LCP2, SLC41A2, CLASRP, TMEM217, CCL4, DDA1, JARID2, SLC9A8, UBE2S, PPP1R18, CHST2, STX5, CHST7, RP1-228P16.1, KCMF1, CARM1, FBXL6, BICRA, ADA, USP36, DRAM1, TMEM259, BMP6, IL1RN, CANT1,
SAMD4B, PPARD, AC010980.2, DYRK3, ATAD3A, TNFRSF10A, GPAT4, ACSL1, ETS2, CNOT3, BCL6, IRAK2, ST3GAL4, SOCS3, FBRSL1, MAGOH, ARHGEF2, HIVEP3, TNFAIP8, MAP2K3, C1orf159, PNP, PTGIR, RNF126, PLAUR,
DTX2P1, RP11-274B21.4, ELOVL7, UXS1, NECTIN2, PITPNA, NOP14, PTRH2, CLUH, SNAI1, GPR137B, NIPAL4, PLK3, VPS37C, SMOX, ABCC1, UBE2I, PRPF3, ATF4, STK26, ZNF202, ZBTB7A, MYPOP, DNAJC25-GNG10, KRT8P42,
IL10, ARID5A, VAC14, CWC25, TNFRSF4, KRT8P31, TMEM63B, DVL1, PRR5, HNRNPAB, TEAD4, INSIG1, TMEM88, PPAN, COXFA4L3, MRPS2, FBXL12, AC004980.7, RP11-626A5.2, KCNN4, ARAF, MT-CO2, C18ORF21, CCDC9, SUPT6H,
CDKN2B, MOB2, PHLDA2, UBALD2, RBM22, PPP3CC, RAB35, METRNL, S100A3, ENGASE, ALYREF, PPP1R15B, TRAF1, SCAF4, MTF1, TBC1D22B, NPLOC4, DNAJB12, SCN1B, ATF3, NFKBIE, STRIP2, STAT4, MBD2, SH3BP2
